Disease: pyridoxamine 5'-phosphate oxidase deficiency
Species: Homo sapiens
Database: Rat Genome Database disease ontology annotations
Description: A vitamin metabolic disorder characterized by vitamin B6 deficienc resulting in neonatal-onset of severe seizures that can be controlled with pyridoxal 5'-phosphate treatment that has material basis in homozygous or compound heterozygous mutation in PNPO on 17q21.32.
Identifier: DOID:0111329
Synonyms: PNPOD; PNPO deficiency; PNPO-Related Neonatal Epileptic Encephalopathy; Pyridoxal 5'-Phosphate-Dependent Epilepsy; pyridoxal phosphate-dependent seizures; pyridoxal phosphate-responsive seizures
Parent terms: is a vitamin metabolic disorder; is a epilepsy; is a Brain Hypoxia-Ischemia; is a Metabolic Brain Diseases
Evidence codes: EXP inferred from experiment; IAGP association of genotype and phenotype

Genes annotated directly (1):
- PNPO (pyridoxamine 5'-phosphate oxidase): EXP from CTD; IAGP from ClinVar; IAGP from OMIM; 16 more
